MASS Syndrome
Homo sapiens, Rat Genome Database disease ontology annotations

Identifier: DOID:9007706
Synonyms: Mass phenotype; OCTD; Overlap connective tissue disease
Parent terms: is a myopia; is a syndrome; is a skin disease; is a mitral valve prolapse
Evidence codes: EXP inferred from experiment; IAGP association of genotype and phenotype

Genes annotated directly (3):
- COL2A1 (collagen type II alpha 1 chain): IAGP from ClinVar PMID:25741868
- FBN1 (fibrillin 1): EXP from CTD; IAGP from ClinVar; IAGP from OMIM; 30 more
- LOC126862124: IAGP from ClinVar PMID:25741868
